Organism: Schizosaccharomyces pombe
Source: PomBase single-locus phenotype annotations

Genes whose perturbation gives this phenotype (2):
- rtf2 (DNA replication termination factor Rtf2): rtf2delta (deletion, gel electrophoresis) PMID:12840005; rtf2delta (deletion, gel electrophoresis) PMID:19416828; rtf2-1 (partial_amino_acid_deletion, Not assayed or wild type, gel electrophoresis) PMID:19416828
- pmt3 (small ubiquitin-like modifier pmt3): pmt3delta (deletion, gel electrophoresis) PMID:19416828

Phenotype: decreased site-specific DNA replication termination at RTS1 barrier
A cellular process phenotype observed in the vegetative growth phase of the life cycle in which site-specific DNA replication termination at RTS1 barrier in the mating type region occurs to a lower extent than normal.
Identifier: FYPO:0005357
Synonyms: decreased site-specific DNA replication termination at RTS1 barrier during vegetative growth; reduced site-specific DNA replication termination at RTS1 barrier
Parent terms: is a abnormal site-specific DNA replication termination at RTS1 barrier
